Organism: Mus musculus
Source: Enrichr library MGI Mammalian Phenotype Level 4 2024
Set type: genes associated with a phenotype
Resource: http://www.informatics.jax.org/

Genes (72):
Blmh Brd4 C8ORF44-SGK3 Card14 Cd109 CDK11A Cers4 Chuk Cisd2 Cldn1 Col17a1 Col7a1 Cst6 Ctse Ctsl Dgat1 Dsg3 Dsg4 Egfr Elovl3 Fbxo11 Fgfr2 Fst Gba1 Gjb3
Grhl3 Gsdma Gtf2ird1 Hbegf Hoxa13 Hr Ikbkg Il1rn Irf2 Irf6 Kdf1 Krt2 Krt76 Krt9 Lmna Lrig1 Mapk9 Ncoa6 Paqr3 Pbk Pkp3 Ppard Ppp1r13l Rassf9 Dsc1
Relb Rhbdf2 Ripk4 Scd1 Sfn Sgpp1 Sharpin Shh Slc27a4 Slurp1 Socs1 Sp6 St14 Stard7 Svep1 Syne2 Tmpo Tnfaip3 TP63 Uros Zdhhc13 Zdhhc21

Gene list: Thick Epidermis MP:0001219
